Relations of Homo sapiens POLR1HASP in curated interaction databases, through Pathway Commons

POLR1HASP interacts with APEX1 (BioGRID) [PMID 28986522].